Organism: Homo sapiens
Source: Enrichr library Rummagene signatures
Set type: gene sets mined from supplementary tables of open-access papers
Resource: https://rummagene.com/

Labelled up (181):
ABAT, ACLY, ACOT9, AK3, AK4, AK4P3, ALDH1B1, ALDH2, ALDH5A1, AP3B2, AP3D1, APBA1, APH1B, APLP2, APOE, APP, ASL, ATCAY, ATP5F1D, ATP6V1A, ATP6V1H, BCAT1, BIN1, BPHL, C2CD4C,
CADPS, CADPS2, CAND1, CCT2, CCT3, CCT4, CCT5, CCT6A, CCT7, CCT8, CLCN6, CLPP, CLTB, CLU, CLVS1, CLYBL, CNDP2, CNR1, CPLX3, CRYM, CS, CSDE1, CTSD, CUL2, CYB5R1,
DBT, DMXL2, DNAJA1, DNAJA2, DNAJC6, DNM1L, DNM3, DOCK11, DOCK9, DPYSL3, DPYSL5, DYNC1H1, EEA1, EHD1, FAM149A, FAM171A2, FAM171B, FASN, FH, FKBP4, GDAP1L1, GFM1, GLS, GOT2, HEXA,
HEXB, HIBADH, HIPK2, HK1, HK2, HK3, HSBP1, HSD17B10, HSD17B8, HSP90AA1, HSP90AA4P, HSP90AB1, HSP90AB3P, HSPA1L, HSPA4, HSPA4L, HSPA9, HSPD1, HSPE1, HSPH1, IARS2, IDH1, IDH3A, IDH3B, KIF21A,
KIF2A, KIF5B, KIF5C, LONP1, LRPPRC, MAP2, MAPK1, MCCC1, MCCC2, ME2, MRRF, NCSTN, NDRG4, NDUFAF2, NIPSNAP1, NIPSNAP3A, NIPSNAP3B, NMNAT3, NPEPPS, NSFL1C, NT5DC3, NUCB1, NWD2, OGDH, OGT,
OPA1, PACSIN1, PC, PCCA, PCCB, PCK2, PDCD6IP, PDE2A, PDK1, PEA15, PFKL, PFKP, PHF24, PNPLA8, PNPT1, POLDIP2, PPID, PPP2R5C, PSEN1, PSMA5, RAD23B, RELCH, RGS12, RGS14, RNH1,
ROGDI, RUFY3, RUNDC3A, SDR39U1, SLC25A25, SNAP47, SNCB, SOD2, ST13, ST13P4, ST13P5, STIP1, SUCLA2, SUCLG1, SYN3, SYNJ1, TCP1, TIMM44, TNC, TRAP1, TUFM, TXNRD2, USP9X, VAT1, VPS35,
WDFY3, WDR44, WDR7, XPO1, XPO7, YJEFN3

Gene set: PMC9733344-13195 2022 1127 MOESM21 ESM.xlsx-SYNGO Up Input List-Your Genelist Input
Study: PMC9733344
